Set: Chondroblastoma
Species: Homo sapiens
Database: Enrichr library Rare Diseases AutoRIF ARCHS4 Predictions
Set type: genes associated with a disease
Resource: https://amp.pharm.mssm.edu/geneshot/

Genes (200):
ABCC1, ABCD1, ABL1, ACIN1, ACTN1, ACTN4, ADAM9, AKT1, AKT1S1, ANAPC2, ANKRD52, AP1B1, AP3D1, APH1A, ARFGAP1, ARHGEF11, ARHGEF2, ATRN, ATXN2L, ATXN7L3, BAG6, BAX, BLTP2, CALR, CAPNS1,
CARM1, CCAR2, CD276, CD81, CDC42BPB, CENPB, CERS2, CHERP, CHMP4B, CHPF2, CLCN7, CLIC4, CLPTM1, CLUH, CMTR1, CNOT3, CRTAP, CTNNA1, CYFIP1, DAG1, DAPK3, DCAF15, DHX38, DVL3, EIF3B,
EIF4G1, EIF4H, ERF, FAM168B, FAM20C, FBXL19, FKBP10, FLII, FLNA, FSCN1, FURIN, GAA, GALNT2, GANAB, GATAD2A, GCN1, GNAI2, GNB1, GNB2, GPR107, GRINA, GRN, GTF3C1, HCFC1, HDLBP,
HMGXB3, HNRNPL, HNRNPUL1, HTT, ILF3, INCENP, INF2, INPPL1, INTS1, ISY1-RAB43, ITGB5, KDM5C, KHSRP, KIRREL1, KLF16, LAMB2, LAMC1, LAMP1, LASP1, LMNA, LMNB2, LRP1, LRRC59, LSS, MAN1B1,
MAN2B1, MAPKAP1, MAPKAPK2, MGAT1, MINK1, MMP14, MOGS, MRC2, MYH9, MYO1C, MYO9B, NACC1, NAGLU, NCOR2, NDST1, NECTIN2, NEK6, NELFB, NFE2L1, NIBAN2, NOMO1, NOMO2, NOP9, NUCB1, OGFR,
P4HB, PACSIN2, PDIA4, PES1, PHRF1, PKM, PLEKHM2, PLOD1, PLOD3, PLXNB2, PNPLA6, POLR2A, PPP6R1, PRKCSH, PRPF8, PRRC2A, PSMD3, PTBP1, PTK7, PTPA, PTPN23, PTTG1IP, PXDC1, RAB35, RAB5C,
RAD23B, RANGAP1, REXO1, RPTOR, RRBP1, SART1, SBF1, SCAF1, SDF4, SEC61A1, SELENON, SEPTIN9, SERPINH1, SH3PXD2B, SLC12A4, SLC16A3, SLC39A7, SLC4A2, SMG5, SMPD4, SREBF2, STRN4, SUPT6H, SURF4, SZRD1,
TAOK2, TBC1D9B, TFE3, TIMP2, TLN1, TM9SF4, TMED9, TMEM63B, TPD52L2, TPM4, TRAF7, TRIM28, TSPAN4, TTYH3, U2AF2, UBA1, UPF1, USP5, VCP, WDR1, XAB2, YKT6, ZC3H7B, ZDHHC5, ZYX
